# GO0032700 negative regulation of interleukin 17 production

Organism: Mus musculus
Source: miEAA, miRWalk GO mature

microRNAs (11):
- mmu-let-7e
- mmu-let-7e-5p
- mmu-miR-124-3p
- mmu-miR-146a-5p
- mmu-miR-149-5p
- mmu-miR-223-3p
- mmu-miR-301b-3p
- mmu-miR-340-5p
- mmu-miR-425-5p
- mmu-miR-758-3p
- mmu-miR-9-5p
